Organism: Mus musculus
Source: Gene Ontology annotations
Aspect: biological process
Evidence codes: IEA electronic annotation; IGI genetic interaction; IMP mutant phenotype; ISO sequence orthology; ISS sequence or structural similarity

Genes annotated directly (9):
- Hmga1 (high mobility group AT-hook 1): acts upstream of or within, IMP PMID:15713121
- Shh (sonic hedgehog signaling molecule): involved in, IMP PMID:14764698; IEA; ISO
- Bcl2 (B cell leukemia/lymphoma 2): acts upstream of or within, IMP (results in acquisition of features of hematopoietic stem cell) PMID:9028316
- Flt3 (FMS-like tyrosine kinase 3): acts upstream of or within, IGI with Kit PMID:7621074
- Batf (basic leucine zipper transcription factor, ATF-like): involved in, IMP PMID:22385964
- Spi1 (Spi-1 proto-oncogene): acts upstream of or within, IMP PMID:9133423
- Trex1 (three prime repair exonuclease 1): acts upstream of or within, IMP PMID:25848017
- Kit (Kit proto-oncogene receptor tyrosine kinase): acts upstream of or within, IGI with Flt3 PMID:7621074
- Bmp4 (bone morphogenetic protein 4): involved in, ISS; IEA; ISO

Further genes annotated to more specific terms (5):
Xrcc4, Lig4, Prkdc, Gata3, Sox4

GO term: lymphoid progenitor cell differentiation
The process in which a precursor cell type acquires the specialized features of a lymphoid progenitor cell. Lymphoid progenitor cells include progenitor cells for any of the lymphoid lineages.
Identifier: GO:0002320
Parent terms: is a hematopoietic progenitor cell differentiation
Child terms with annotated genes: pro-B cell differentiation (5); pro-T cell differentiation (3)
